release of matrix enzymes from mitochondria
Sus scrofa, Gene Ontology annotations

The process in which enzymes, such as aspartate aminotransferase, are enabled to move from the mitochondrial matrix into the cytosol, as part of the apoptotic process.

Identifier: GO:0032976
Parent terms: is a apoptotic mitochondrial changes
Aspect: biological process
Evidence codes: IEA electronic annotation

Genes annotated directly (1):
- BAX (BCL2 associated X, apoptosis regulator): involved in, IEA
